Organism: Mus musculus
Source: Gene Ontology annotations
Aspect: molecular function
Evidence codes: EXP inferred from experiment; IBA biological aspect of ancestor; IEA electronic annotation; ISO sequence orthology; ISS sequence or structural similarity; NAS non-traceable author statement

Genes annotated directly (1):
- Nfs1 (nitrogen fixation gene 1 (S. cerevisiae)): enables, EXP PMID:25597503; IEA; ISS; IBA; 2 more

Complexes and other annotated entities (1):
- Mitochondrial NIAUFX iron-sulfur cluster assembly complex: enables, NAS PMID:34199378

GO term: cysteine desulfurase activity
Catalysis of the reaction: L-cysteine + [enzyme]-cysteine = L-alanine + [enzyme]-S-sulfanylcysteine.
Identifier: GO:0031071
Parent terms: is a sulfurtransferase activity
